epidermolysis bullosa with congenital localized absence of skin and deformity of nails
Mus musculus, Alliance of Genome Resources disease annotations

An autosomal dominant dystrophic epidermolysis bullosa characterized by severe blistering of skin and mucous membranes, congenital absence of skin on the lower extremities and congenital absence or deformity of nails that has material basis in heterozygous mutation in the COL7A1 gene on chromosome 3p21.31.

Identifier: DOID:0111347
Synonyms: EBD, Bart type; epidermolysis bullosa dystrophica, Bart type
Parent terms: is a physical disorder; is a autosomal dominant dystrophic epidermolysis bullosa
Evidence codes: IEA electronic annotation

Associated genes (1):
- Col7a1 (collagen, type VII, alpha 1): implicated via orthology, IEA based on COL7A1 (Hsa)
